Organism: Rattus norvegicus
Source: miEAA, miRWalk GO mature

microRNAs (7):
rno-miR-208a-3p, rno-miR-30e-5p, rno-miR-30b-5p, rno-miR-30c-5p, rno-miR-133a-3p, rno-miR-30d-5p, rno-miR-30a-5p

microRNA set: GO0009411 response to uv
